Organism: Homo sapiens
Source: Probes & Drugs

Targets (6):
- ADORA3 (adenosine A3 receptor): biochemical pActivity 5.62
- MAOA (monoamine oxidase A): cellular pActivity 4.84
- MAOB (monoamine oxidase B): biochemical pActivity 6.03; cellular pActivity 6.22
- NPC1 (NPC intracellular cholesterol transporter 1): biochemical pActivity 5.95
- RAB9A (RAB9A, member RAS oncogene family): biochemical pActivity 5.85
- RORC (RAR related orphan receptor C): biochemical pActivity 5.3

Compound: PD180647
